Organism: Macaca mulatta
Source: Gene Ontology annotations
Aspect: biological process
Evidence codes: IEA electronic annotation

Genes annotated directly (3):
- ST6GALNAC3 (ST6 N-acetylgalactosaminide alpha-2,6-sialyltransferase 3): involved in, IEA
- FUT1 (fucosyltransferase 1): involved in, IEA
- ST6GALNAC4 (ST6 N-acetylgalactosaminide alpha-2,6-sialyltransferase 4): involved in, IEA

Further genes annotated to more specific terms (78):
UGCG, GAL3ST1, SPTSSA, SCCPDH, ST3GAL1, DPM2, HEXA, PIGX, PIGP, B3GALT4, GM2A, CLN6, PLEKHA8, B4GALT6, ST6GALNAC5, GAL3ST3, GAL3ST4, ST8SIA3, SPTLC1, GBA2, GBA3, PIGL, KDSR, GBA1, ST3GAL6,
DPM1, B3GALT1, PIGB, MPPE1, GLB1, GLA, A4GALT, PIGV, GALC, NEU3, ST3GAL3, PIGZ, ST3GAL2, UGT8, NAGA, PIGO, NEU4, PIGF, ARV1, DEGS1, FA2H, B3GALT2, PGAP3, CWH43, ST8SIA4,
PGAP4, HEXB, PIGH, ST8SIA2, ST6GALNAC6, B4GALNT1, ST3GAL4, PIGK, PIGU, FUT9, PIGS, PIGG, NEU1, B4GALT3, B4GALT5, PIGN, SPTLC2, PGAP2, TM9SF2, GAL3ST2, PIGC, PIGQ, PIGM, A0A5F8A7H3, PIGW,
A3GALT2, PIGA, NEU2

GO term: glycolipid metabolic process
The chemical reactions and pathways involving glycolipids, a class of 1,2-di-O-acylglycerols joined at oxygen 3 by a glycosidic linkage to a carbohydrate part (usually a mono-, di- or tri-saccharide). Some substances classified as bacterial glycolipids have the sugar group acylated by one or more fatty acids and the glycerol group may be absent.
Identifier: GO:0006664
Synonyms: glycolipid metabolism
Parent terms: is a liposaccharide metabolic process
Child terms with annotated genes: GPI anchor metabolic process (26); glycosphingolipid metabolic process (46); glycolipid biosynthetic process (64); galactolipid metabolic process (4); glycolipid catabolic process (14)
